appendicitis
Homo sapiens, Harmonizome dataset DISEASES Text-mining Gene-Disease Association Evidence Scores

A gastrointestinal system infectious disease that involves inflammation and infection of the appendix caused by the blockage of the lumen with a small, hard piece of stool, a foreign body or worms. Mucus backs up in the appendiceal lumen, causing bacteria that live inside the appendix to multiply. The infection has_symptom pain, in the upper abdomen initially and later in the lower abdomen, has_symptom nausea, has_symptom vomiting and has_symptom fever. (Human Disease Ontology, DOID_8337)

Set type: disease
Association: gene-disease associations from automated text-mining of biomedical literature
Measurement: association by text-mining

Genes (129):
- CRP (C-reactive protein)
- ITGA2 (integrin subunit alpha 2)
- CTRC (chymotrypsin C)
- STK10 (serine/threonine kinase 10)
- ULK2 (unc-51 like autophagy activating kinase 2)
- LRG1 (leucine rich alpha-2-glycoprotein 1)
- RAB7A (RAB7A, member RAS oncogene family)
- IL6 (interleukin 6)
- BET1 (Bet1 golgi vesicular membrane trafficking protein)
- PGRMC1 (progesterone receptor membrane component 1)
- INMT (indolethylamine N-methyltransferase)
- CHGA (chromogranin A)
- ATG14 (autophagy related 14)
- S100A8 (S100 calcium binding protein A8)
- HSF4 (heat shock transcription factor 4)
- LBP (lipopolysaccharide binding protein)
- NCBP3 (nuclear cap binding subunit 3)
- PER1 (period circadian regulator 1)
- ATG10 (autophagy related 10)
- PIK3R4 (phosphoinositide-3-kinase regulatory subunit 4)
- TRPC4AP (transient receptor potential cation channel subfamily C member 4 associated protein)
- FUT4 (fucosyltransferase 4)
- NAP1L1 (nucleosome assembly protein 1 like 1)
- PCYT1A (phosphate cytidylyltransferase 1A, choline)
- TNFRSF4 (TNF receptor superfamily member 4)
- SAA1 (serum amyloid A1)
- GABARAPL1 (GABA type A receptor associated protein like 1)
- H1-3 (H1.3 linker histone, cluster member)
- CXCL8 (C-X-C motif chemokine ligand 8)
- REXO2 (RNA exonuclease 2)
- HMGB1 (high mobility group box 1)
- SYP (synaptophysin)
- IRGM (immunity related GTPase M)
- MAPK1IP1L (mitogen-activated protein kinase 1 interacting protein 1 like)
- OR4F29 (olfactory receptor family 4 subfamily F member 29)
- OR10K1 (olfactory receptor family 10 subfamily K member 1)
- CLEC4M (C-type lectin domain family 4 member M)
- SNRNP40 (small nuclear ribonucleoprotein U5 subunit 40)
- MEFV (MEFV innate immunity regulator, pyrin)
- VPS13D (vacuolar protein sorting 13 homolog D)
- LRRC38 (leucine rich repeat containing 38)
- CD79A (CD79a molecule)
- RB1CC1 (RB1 inducible coiled-coil 1)
- UVRAG (UV radiation resistance associated)
- CCL20 (C-C motif chemokine ligand 20)
- MTUS1 (microtubule associated scaffold protein 1)
- FGFBP1 (fibroblast growth factor binding protein 1)
- ECE2 (endothelin converting enzyme 2)
- ALB (albumin)
- ENO2 (enolase 2)
- PLEKHG5 (pleckstrin homology and RhoGEF domain containing G5)
- NARS1 (asparaginyl-tRNA synthetase 1)
- BIN3 (bridging integrator 3)
- INF2 (inverted formin 2)
- TAC1 (tachykinin precursor 1)
- KIT (KIT proto-oncogene, receptor tyrosine kinase)
- PER2 (period circadian regulator 2)
- RHCE (Rh blood group CcEe antigens)
- NCS1 (neuronal calcium sensor 1)
- ORM1 (orosomucoid 1)
- PEX10 (peroxisomal biogenesis factor 10)
- GAP43 (growth associated protein 43)
- HAND2 (heart and neural crest derivatives expressed 2)
- PATE1 (prostate and testis expressed 1)
- PARVA (parvin alpha)
- PER3 (period circadian regulator 3)
- MYBPC1 (myosin binding protein C1)
- FUT2 (fucosyltransferase 2 (H blood group))
- UST (uronyl 2-sulfotransferase)
- NDUFS4 (NADH:ubiquinone oxidoreductase subunit S4)
- NOD2 (nucleotide binding oligomerization domain containing 2)
- ULK1 (unc-51 like autophagy activating kinase 1)
- F3 (coagulation factor III, tissue factor)
- EDN2 (endothelin 2)
- CAT (catalase)
- PIK3C3 (phosphatidylinositol 3-kinase catalytic subunit type 3)
- ATG12 (autophagy related 12)
- LARS1 (leucyl-tRNA synthetase 1)
- RHD (Rh blood group D antigen)
- FOXD3 (forkhead box D3)
- REG1A (regenerating family member 1 alpha)
- SELE (selectin E)
- IL1R2 (interleukin 1 receptor type 2)
- TOB1 (transducer of ERBB2, 1)
- PSTPIP1 (proline-serine-threonine phosphatase interacting protein 1)
- MAP9 (microtubule associated protein 9)
- CYS1 (cystin 1)
- TNFRSF6B (TNF receptor superfamily member 6b)
- TIMP1 (TIMP metallopeptidase inhibitor 1)
- ITLN1 (intelectin 1)
- NDUFB9 (NADH:ubiquinone oxidoreductase subunit B9)
- RORC (RAR related orphan receptor C)
- MMP9 (matrix metallopeptidase 9)
- PLG (plasminogen)
- CTSH (cathepsin H)
- NAMPT (nicotinamide phosphoribosyltransferase)
- SLC22A5 (solute carrier family 22 member 5)
- BMP2K (BMP2 inducible kinase)
- NPEPPS (aminopeptidase puromycin sensitive)
- EBF1 (EBF transcription factor 1)
- F8 (coagulation factor VIII)
- CLEC3B (C-type lectin domain family 3 member B)
- MID2 (midline 2)
- SIX5 (SIX homeobox 5)
- PPARGC1B (PPARG coactivator 1 beta)
- LGALS1 (galectin 1)
- SKAP2 (src kinase associated phosphoprotein 2)
- PTPN2 (protein tyrosine phosphatase non-receptor type 2)
- SNRPD1 (small nuclear ribonucleoprotein D1 polypeptide)
- FPR1 (formyl peptide receptor 1)
- F2 (coagulation factor II, thrombin)
- KRT20 (keratin 20)
- CD48 (CD48 molecule)
- CD19 (CD19 molecule)
- IL10 (interleukin 10)
- ALPG (alkaline phosphatase, germ cell)
- ALPP (alkaline phosphatase, placental)
- ALPL (alkaline phosphatase, biomineralization associated)
- DMBT1 (deleted in malignant brain tumors 1)
- MTA1 (metastasis associated 1)
- IL1B (interleukin 1 beta)
- TNF (tumor necrosis factor)
- PDSS1 (decaprenyl diphosphate synthase subunit 1)
- NCAM1 (neural cell adhesion molecule 1)
- SH3BP5 (SH3 domain binding protein 5)
- OR10R2 (olfactory receptor family 10 subfamily R member 2)
- CAMP (cathelicidin antimicrobial peptide)
- S100A9 (S100 calcium binding protein A9)
- BTK (Bruton tyrosine kinase)
